Organism: Macaca mulatta
Source: Gene Ontology annotations
Aspect: cellular component
Evidence codes: IEA electronic annotation

Genes annotated directly (2):
- MAPKAPK5 (MAPK activated protein kinase 5): located in, IEA
- MAPK6 (mitogen-activated protein kinase 6): located in, IEA

Further genes annotated to more specific terms (13):
SEPTIN10 SEPTIN11 SEPTIN12 SEPTIN14 SEPTIN2 SEPTIN3 SEPTIN4 SEPTIN5 SEPTIN6 SEPTIN7 SEPTIN8 SEPTIN9 TBC1D10B

GO term: septin cytoskeleton
The part of the cytoskeleton (the internal framework of a cell) composed of septins and associated proteins. Includes septin cytoskeleton-associated complexes.
Identifier: GO:0032156
Parent terms: is a cytoskeleton
Child terms with annotated genes: septin ring (11); septin complex (13); septin collar (1)
